Organism: Homo sapiens
Source: miEAA, miRPathDB GO Biological process mature

microRNAs (6):
- hsa-miR-1-3p
- hsa-miR-30c-5p
- hsa-miR-378a-3p
- hsa-miR-4467
- hsa-miR-484
- hsa-miR-615-3p

microRNA set: negative regulation of mRNA splicing via spliceosome
